Influenza A virus (A/Wilson-Smith/1933(H1N1)): curated Gene Ontology annotations
Source: UniProt-GOA
Evidence codes: EXP inferred from experiment; IDA direct assay; IMP mutant phenotype; IPI physical interaction; ISS sequence or structural similarity

negative regulation of viral genome replication (biological process, GO:0045071)
- PA (Polymerase acidic protein): involved in, IMP PMID:25855727

negative regulation of viral transcription (biological process, GO:0032897)
- PA: involved in, IMP PMID:25855727

negative stranded viral RNA replication (biological process, GO:0039689)
- PB1 (RNA-directed RNA polymerase catalytic subunit): involved in, IDA PMID:2214032
- NP (Nucleoprotein): involved in, IDA PMID:2214032
- PB2 (Polymerase basic protein 2): involved in, IDA PMID:2214032
- PA: involved in, IDA PMID:2214032

protein import into nucleus (biological process, GO:0006606)
- PA: involved in, IDA PMID:25855727

symbiont-mediated suppression of host cytoplasmic pattern recognition receptor signaling pathway via inhibition of MAVS activity (biological process, GO:0039545)
- PB1: involved in, ISS

host cell cytoplasm (cellular component, GO:0030430)
- PA: located in, ISS; located in, EXP PMID:15308710

host cell mitochondrion (cellular component, GO:0033650)
- PB2: located in, EXP PMID:26491155; part of, IDA PMID:27440905; located in, EXP PMID:1985200

host cell nucleus (cellular component, GO:0042025)
- PB1: located in, IDA PMID:2196448
- PB2: located in, IDA PMID:1985200
- PA: located in, ISS; located in, EXP PMID:15308710

RNA polymerase activity (molecular function, GO:0097747)
- PA: enables, IMP PMID:25855727

identical protein binding (molecular function, GO:0042802)
- NP: enables, IPI with UniProtKB:Q1K9H2 PMID:17151603; enables, IPI with UniProtKB:Q1K9H2 PMID:23180776

protein binding (molecular function, GO:0005515)
- NP: enables, IPI with UniProtKB:Q8WV44 PMID:28169297
- NS (Non-structural protein 1): enables, IPI with UniProtKB:O00459 PMID:16963558; enables, IPI with UniProtKB:Q9BUJ2 PMID:17267598; enables, IPI with UniProtKB:Q9UKK6 PMID:17267598
- PB1: enables, IPI with UniProtKB:P03427 PMID:23816991; enables, IPI with UniProtKB:P03427 PMID:30833792
- PB2: enables, IPI with UniProtKB:O00505 PMID:23816991; enables, IPI with UniProtKB:O00571 PMID:23816991; enables, IPI with UniProtKB:P03430 PMID:23816991
- PA: enables, IPI with UniProtKB:P51784 PMID:20924359; enables, IPI with UniProtKB:P03427 PMID:23816991; enables, IPI with UniProtKB:P03427 PMID:30833792
